microRNA set: mir-7973
Organism: Homo sapiens
Source: miEAA, miRBase Family precursor

microRNAs (2):
hsa-mir-7973-1, hsa-mir-7973-2
